Organism: Homo sapiens
Source: Enrichr library Rummagene transcription factors
Set type: gene sets mined from supplementary tables of open-access papers
Resource: https://rummagene.com/

Genes (502):
A2M, ABCC10, ABCC9, ABI3BP, ACIN1, ACOT7, ACSL1, ACTB, ADAM10, ADAM22, ADAM33, ADAMTS10, ADAMTS15, ADAMTS18, ADAMTS19, ADAR, ADGRD1, ADGRL1, AFF1, AGR2, AHCY, AKAP17A, AKAP17BP, ALAS2, ALKBH5,
ALS2, AMBP, AMFR, AMHR2, AMOTL2, ANKRD11, ANKS3, AP5S1, APAF1, ARGLU1, ARHGAP15, ARHGEF11, ARID1B, ARMCX4, ARRDC4, ASB1, ASB16, ASTN1, ATP2A1, ATXN7L2, B3GNT4, BACH1, BCO1, BEST3, BIRC6,
BMP2, BOC, BRD1, BTBD7, C5AR1, CACNA1B, CACNA1D, CALU, CAPG, CASZ1, CATSPERQ, CCDC154, CCDC167, CCDC81, CCDC9B, CCL18, CCL3, CCL3L1, CCL3L3, CCNG1, CCNL1, CCNL2, CD37, CD44, CDK1,
CDSN, CEMIP, CEMIP2, CENPU, CEP120, CEP170, CERT1, CHD7, CHST11, CHSY1, CLCN4, CLDN6, CLK1, CLK4, COL12A1, COL17A1, COL27A1, COL6A3, COMP, CORO6, CRAMP1, CREB5, CREBBP, CREBZF, CROCC2,
CSF1, CSF2, CTR9, CTTNBP2, CXCL1, CXCL2, CXCL3, CYP1A1, CYP26B1, DAAM1, DAPK1, DDX17, DDX6, DEK, DGKH, DHRS9, DIDO1, DIP2A, DLG4, DLGAP3, DLL1, DNAJC16, DNMT3A, DOC2B, DOCK8,
DPYSL2, DRC4, DST, DUSP16, DUSP2, DYRK1A, E2F1, E2F3, E4F1, EAF2, EDN1, EEF1B2, EFNA1, EGFL7, EGR1, EGR2, EIF3E, EPG5, EPHA2, EPM2AIP1, ETV1, EYA3, FAM76A, FBP1, FIBCD1,
FNBP4, FNDC3A, FNIP2, FOSL2, FOXF1, FOXS1, FRMPD3, FRRS1L, FURIN, GADD45B, GADD45G, GDAP1, GFOD1, GHSR, GIGYF1, GJC1, GLYR1, GNA15, GPA33, GPR160, GPR34, GSAP, HAL, HBB, HBD,
HEYL, HIF3A, HMCN2, HNRNPA0, HNRNPH1, HNRNPH3, HNRNPL, HNRNPU, HOXA5, HOXD4, HRH2, HYCC1, IDO1, IFFO2, IGFBP5, IGSF10, IL25, IL6, IL6R, INSR, INTS6L, JARID2, JDP2, KANSL1, KAT6B,
KCNE4, KCNJ14, KCNK9, KCNMB4, KCTD7, KDM7A, KLF6, KLF9, KLHL3, KRABD3, KRT7, LARP1, LDB1, LDLRAD3, LEF1, LIPH, LRIG2, LRIT3, LRRC71, LRRC8D, LTF, LUC7L, LY96, MACF1, MACROD1,
MAGEL2, MAL, MAML2, MAP3K1, MAP3K14, MAST4, MCFD2, MDC1, MEAK7, MEGF8, MEOX1, MFNG, MIX23, MKRN2OS, MLKL, MLLT11, MLXIPL, MMGT1, MMP11, MN1, MORF4L1, MORN1, MRPL12, MSI1, MSI2,
MSL2, MT-ND6, MTSS1, MTSS2, MXD1, MYBPC2, MYH11, MYH3, MYH7B, MYOCD, MYSM1, NAA16, NAPB, NDRG4, NEK5, NEMP2, NFAM1, NFKBID, NFKBIZ, NFYA, NGF, NHS, NKAIN1, NKTR, NLN,
NOS2, NOTCH1, NR4A1, NRP1, NT5C1A, NT5DC1, NT5DC3, NTPCR, OLFM4, OLFML2B, ORC1, OTUD1, OTUD3, OTUD4, OXSR1, P2RY2, PACC1, PANK4, PAPLN, PCF11, PCNX3, PDGFA, PEG3, PER2, PFDN4,
PHF21B, PHLPP1, PIGF, PIK3R1, PIM1, PIWIL2, PIWIL4, PKD1, PKMYT1, PKP1, PLCG1, PLIN4, PMAIP1, PMEPA1, PNN, PNPLA3, POLR2H, POMT2, POU2AF3, PPM1K, PPP1R12B, PPP2R5D, PPP4R3A, PRDM16, PRDM2,
PRNP, PRPF39, PRRC2C, PSCA, PSD, PSD2, PSPC1, PTBP2, PTCH2, PTPN14, PTPRS, PTX4, RAB14, RALB, RANBP6, RAP2B, RAPGEF2, RASL11A, RASL11B, RASSF2, RBM25, RBM45, RBM47, RCVRN, RGS16,
RGS2, RHCG, RHOBTB1, RHOF, RIMKLB, RINL, RND1, RNF152, ROBO1, RPL34, RPS2, RPS3A, RPS9, RSAD2, RSRP1, RYR2, SACK1C, SACS, SAMD4A, SCEL, SCN8A, SDR42E2, SDR9C7, SEMA3E, SEMA4C,
SEMA6D, SENP1, SERPINE1, SERPINI2, SESN3, SETD5, SFMBT2, SFR1, SFTA2, SH2D7, SH3PXD2A, SH3RF1, SHD, SHF, SKAP1, SKOR1, SLC10A6, SLC16A6, SLC18A1, SLC20A1, SLC22A3, SLC25A36, SLC25A41, SLC2A6, SLC30A9,
SLC35D4, SLC4A3, SLC6A14, SLC9A5, SLC9A8, SLFNL1, SMAD7, SMG7, SNAI2, SNED1, SNRNP48, SOX11, SP1, SPINK6, SPNS3, SRCIN1, SRRM1, SRSF5, SSH1, ST8SIA5, STK35, SUGP2, SUSD6, SVIL, SYNGAP1,
SZT2, TANC1, TBX3, TCF19, TCF7L2, TCIM, TDRD5, TEDC1, TET1, TET2, TFAP2A, TFAP4, TGIF2, THPO, THRAP3, TIPE1, TIPE2, TK1, TLNRD1, TMEM184B, TMEM26, TMPRSS11D, TNF, TNFAIP3, TOR1AIP1,
TP53INP1, TRIM33, TRIM56, TRIM8, TRIT1, TSC22D2, TTLL10, TTLL8, TTYH1, TXNDC5, UBN2, UBTF, UGCG, UMOD, UPK1B, UPP1, USP20, USP31, USP40, UVSSA, VANGL2, VEGFA, VEZF1, VNN1, VSIG4,
VSTM5, WASF2, WNT5A, WNT7B, XYLT1, YBX1, YPEL2, ZBTB16, ZBTB18, ZC3H12A, ZC3H4, ZCCHC14, ZKSCAN8, ZNF106, ZNF202, ZNF217, ZNF236, ZNF268, ZNF276, ZNF277, ZNF317, ZNF326, ZNF397, ZNF423, ZNF484,
ZNF532, ZNF827

Gene set: PMC8901773-41598 2022 7986 MOESM3 ESM.xls-PIO Vs LPS-Gene Symbol ENSEMBL ID IRF6
Study: PMC8901773
